Organism: Gallus gallus
Source: miEAA, miRBase Seed family mature

microRNAs (1):
gga-miR-12225-3p

microRNA set: CCGCCUG
